# postsynaptic dense core vesicle exocytosis

Organism: Homo sapiens
Source: SynGO expert annotations, shown on human orthologs

Genes annotated directly (1):
- SYT6 (synaptotagmin 6): (Cultured neurons, RNAi / shRNA, Optical physiology) PMID 26216953

Further genes annotated to more specific terms (1):
SYT4

Identifier: GO:0150038
Parent terms: under process in the postsynapse
Child terms with annotated genes: regulation of postsynaptic dense core vesicle exocytosis (1)
